Compound: TCMDC-124356
Species: Homo sapiens
Database: DGIdb

Targets (10):
- ATAD5 (ATPase family AAA domain containing 5): DTC
- RAD52 (RAD52 DNA repair protein): DTC
- WRN (WRN RecQ like helicase): DTC
- RECQL (RecQ like helicase): DTC
- POLB (DNA polymerase beta): DTC
- MITF (melanocyte inducing transcription factor): DTC
- NFE2L2 (NFE2 like bZIP transcription factor 2): DTC
- IDH1 (isocitrate dehydrogenase (NADP(+)) 1): DTC
- GMNN (geminin DNA replication inhibitor): DTC
- FEN1 (flap structure-specific endonuclease 1): DTC
